immunotherapeutic
Homo sapiens, Harmonizome dataset GeneRIF Biological Term Annotations

Set type: biological term
Association: gene-biological term associations from literature-supported statements describing functions of genes
Measurement: association by literature curation

Genes (23):
- ABCB5 (ATP binding cassette subfamily B member 5)
- AKAP4 (A-kinase anchoring protein 4)
- CCR5 (C-C motif chemokine receptor 5)
- CTSG (cathepsin G)
- DEFB4A (defensin beta 4A)
- GNLY (granulysin)
- HLA-A (major histocompatibility complex, class I, A)
- HMMR (hyaluronan mediated motility receptor)
- IGHG1 (immunoglobulin heavy constant gamma 1 (G1m marker))
- IGKC (immunoglobulin kappa constant)
- IL15 (interleukin 15)
- KIF2C (kinesin family member 2C)
- LGALS1 (galectin 1)
- MAGEA4 (MAGE family member A4)
- MIF (macrophage migration inhibitory factor)
- MUC1 (mucin 1, cell surface associated)
- NODAL (nodal growth differentiation factor)
- P2RX5 (purinergic receptor P2X 5)
- PDCD1LG2 (programmed cell death 1 ligand 2)
- RHOC (ras homolog family member C)
- TNF (tumor necrosis factor)
- TNFRSF4 (TNF receptor superfamily member 4)
- XAGE1B (X antigen family member 1B)
